# 9+0 NON-MOTILE CILIUM

Organism: Homo sapiens
Source: Enrichr library COMPARTMENTS Curated 2025
Set type: proteins located in a subcellular compartment
Resource: https://compartments.jensenlab.org/Search

Genes (85):
ABCA4, ALPK3, ARL3, ATP1A4, BSG, CEP250, CEP290, CETN1, CFAP410, CIB2, CNGA1, CNGB1, CNGB3, DHRS3, DYNLL2, FAM161A, GNA11, GNAQ, GNAT1, GNAT2, GNAT3, GNB1, GNGT1, GRK1, GRK4,
GRK7, GUCA1ANB-GUCA1A, GUCA1B, GUCA1C, GUCY2D, GUCY2F, IFT122, IFT20, IFT52, IFT57, IQCB1, KIAA1549, LCA5, LYAR, MAGI2, MAPRE2, MYO7A, NAPEPLD, NPHP1, OCRL, OPN1LW, OPN1MW3, OPN1SW, OPN3, OPN4,
PCARE, PCDH15, PDE6A, PDE6B, PDE6G, PDE6H, PEX6, PHYH, PNKD, POC5, PPEF2, PRCD, PROM1, RD3, RHOD, RNF7, RP1L1, RPGR, RPGRIP1, RPGRIP1L, RRH, SEPTIN2, SHANK2, SLC24A4, SPATA7,
SPTBN5, STX3, TBCC, TOPORS, TSGA10IP, TULP1, TULP3, USH1C, USH1G, WDR19
